Disease: congenital myopathy 5
Species: Mus musculus
Database: Alliance of Genome Resources disease annotations
Description: A congenital myopathy that is characterized by the onset of muscle weakness in infancy manifest as neonatal hypotonia, delayed motor development, and often distal contractures and that has material basis in homozygous or compound heterozygous mutation in the gene encoding titin (TTN) on chromosome 2q31.
Identifier: DOID:0081341
Synonyms: CMYO5; CMYP5; Congenital Myopathy 5 with Cardiomyopathy; Early-Onset Myopathy with Fatal Cardiomyopathy; EOMFC; Salih Cmd
Parent terms: is a cardiomyopathy; is a autosomal recessive disease; is a congenital myopathy
Evidence codes: IEA electronic annotation

Associated genes (1):
- Ttn (titin): implicated via orthology, IEA based on TTN (Hsa)
